Organism: Homo sapiens
Source: Enrichr library Rare Diseases GeneRIF ARCHS4 Predictions
Set type: genes associated with a disease
Resource: https://www.ncbi.nlm.nih.gov/gene/about-generif

Genes (200):
AC013264.1, ACIN1, AGO2, AHNAK, AKAP13, AKNA, ANKRD44, AP000769.1, ARHGEF1, ARID1A, ARID1B, ATXN7, BAZ2A, BCL11B, BICRAL, BIRC6, BLTP1, BOD1L1, BRD2, CBL, CCDC88C, CDK12, CELF2, CFLAR, CHD2,
CHD3, CHD6, CHD7, CIC, CICP14, CIITA, CREBBP, CTB-133G6.1, CTD-2207O23.3, CYLD, CYTH1, DDX17, DDX6, DICER1, DIDO1, DNHD1, DOCK10, DOCK11, DOCK2, DOCK8, DYRK1A, EHMT1, EP300, EP400, EPB41,
ETS1, EVL, FOXO3, GATAD2B, GVINP1, HAPSTR1, HCFC1, HECA, HECTD4, HELZ, HERC1, HTT, HUWE1, IGF2R, IKZF1, INPP4A, JMJD1C, KANSL1, KAT6A, KDM2A, KDM3B, KDM6B, KDM7A, KLF13, KMT2A,
KMT2B, KMT2C, KMT2D, LENG8, LNPEP, LRRC37A4P, LRRK2, LYST, MACF1, MAML1, MAP3K1, MARCHF8, MARF1, MECP2, MED12, MED13L, MLLT6, MTCL2, MYCBP2, NBPF10, NFAT5, NIN, NIPBL, NKTR, NLRC5,
NLRP1, NR2C2, NSD1, NUMA1, OGA, OGT, PACS1, PCNX1, PDE7A, PHF12, PHF21A, PKD1P1, PLEKHM1P1, POGZ, POLR2A, POM121, POM121C, PRDM2, PRPF8, PRR12, PRRC2A, PRRC2B, PTPRC, RAI1, RAPGEF6,
RBL2, RBM33, REL, RERE, RESF1, RFX7, RIPOR2, RNF169, RNF213, RP11-124L9.2, RP11-274B21.2, RP11-958N24.1, RPRD2, RREB1, SCAF4, SCAF8, SEC16A, SETD1B, SETD2, SF1, SF3B1, SFPQ, SIPA1L3, SLC12A6, SMARCC2,
SMCHD1, SMCR8, SMG1, SMG1P1, SON, SORL1, SP1, SPEN, SPG11, SRCAP, SRRM2, SSH2, STK4, SUN2, SYNE2, SYNE3, SYNGAP1, SYNRG, TAF1, TAOK1, TCF20, TCF7, TCP11L2, TEP1, TET2,
TET3, TMEM63A, TRANK1, TRAPPC10, TRIP12, TRRAP, UBR4, UBXN7, USF3, USP24, USP34, UTRN, VPS13B, VPS13C, VPS13D, WASH5P, WDFY3, WDR26, WIPF1, WNK1, YLPM1, ZBTB37, ZMIZ1, ZNF592, ZNF609

Set: Rubinstein-Taybi syndrome
